# Plasmablast, Tonsil

Organism: Homo sapiens
Source: CellMarker 2.0
Tissue: Tonsil
Condition: normal

Marker genes (3):
- PRDM1 (PR/SET domain 1): experiment (PMID 32194545)
- XBP1 (X-box binding protein 1): experiment (PMID 32194545)
- IRF4 (interferon regulatory factor 4): experiment (PMID 32194545)

Cell Ontology: CL:0000980
Papers: FB5P-seq: FACS-Based 8-Prime End Single-Cell RNA-seq for Integrative Analysis of Transcriptome and Antigen Receptor Repertoire in B and T Cells. Frontiers in immunology 2020 (PMID 32194545)
